Organism: Homo sapiens
Source: miEAA, GO Annotations indirect mature

microRNAs (74):
- hsa-miR-6840-3p
- hsa-miR-365b-5p
- hsa-miR-2861
- hsa-miR-30a-5p
- hsa-miR-6791-3p
- hsa-miR-4438
- hsa-miR-504-5p
- hsa-miR-4722-5p
- hsa-miR-664a-5p
- hsa-miR-6872-3p
- hsa-miR-7977
- hsa-miR-4768-3p
- hsa-miR-485-5p
- hsa-miR-2116-3p
- hsa-miR-4779
- hsa-miR-4695-5p
- hsa-miR-544b
- hsa-miR-1245a
- hsa-miR-6727-3p
- hsa-miR-532-3p
- hsa-miR-4539
- hsa-miR-365a-5p
- hsa-miR-4266
- hsa-miR-222-3p
- hsa-miR-7151-3p
- hsa-miR-6829-3p
- hsa-miR-4296
- hsa-miR-4713-5p
- hsa-miR-3116
- hsa-miR-146a-3p
- hsa-miR-4794
- hsa-miR-4726-5p
- hsa-miR-4265
- hsa-miR-3199
- hsa-miR-1200
- hsa-miR-8057
- hsa-miR-3664-5p
- hsa-miR-4478
- hsa-miR-20b-3p
- hsa-miR-6134
- hsa-miR-24-3p
- hsa-miR-5690
- hsa-miR-6869-5p
- hsa-miR-4322
- hsa-miR-4324
- hsa-miR-661
- hsa-miR-4714-5p
- hsa-miR-6747-3p
- hsa-miR-2114-5p
- hsa-miR-1976
- hsa-miR-5588-3p
- hsa-miR-4640-5p
- hsa-miR-6504-3p
- hsa-miR-514a-5p
- hsa-miR-8062
- hsa-miR-552-3p
- hsa-miR-6508-3p
- hsa-miR-8079
- hsa-miR-3929
- hsa-miR-6735-3p
- hsa-miR-8052
- hsa-miR-455-5p
- hsa-miR-6884-5p
- hsa-miR-4279
- hsa-miR-3614-5p
- hsa-miR-640
- hsa-miR-6853-5p
- hsa-miR-34b-3p
- hsa-miR-4722-3p
- hsa-miR-6732-3p
- hsa-miR-6500-3p
- hsa-miR-660-3p
- hsa-miR-186-5p
- hsa-miR-4284

microRNA set: mitochondrial asparaginyl-tRNA aminoacylation (GO:0070145)
